GOBP_FATTY_ACYL_COA_CATABOLIC_PROCESS
Homo sapiens, MSigDB 2026.2.Hs, GO biological process

fatty-acyl-CoA catabolic process

Exact source: GO:0036115

Members (6):
- NUDT19 (nudix hydrolase 19)
- ACOT7 (acyl-CoA thioesterase 7)
- MMUT (methylmalonyl-CoA mutase)
- FITM2 (fat storage inducing transmembrane protein 2)
- NUDT8 (nudix hydrolase 8)
- NUDT7 (nudix hydrolase 7)
